protein targeting to mitochondrion
Homo sapiens, miEAA, miRPathDB GO Biological process mature

microRNAs (4):
hsa-miR-378a-3p hsa-miR-582-5p hsa-miR-200a-3p hsa-miR-195-3p
